GO term: cognition
Species: Mus musculus
Database: Gene Ontology annotations
Description: The operation of the mind by which an organism becomes aware of objects of thought or perception; it includes the mental activities associated with thinking, learning, and memory.
Identifier: GO:0050890
Parent terms: is a nervous system process
Child terms with annotated genes: learning or memory (376); sensory processing (2)
Aspect: biological process
Further genes annotated only to more specific terms: 355
Evidence codes: IBA biological aspect of ancestor; IDA direct assay; IEA electronic annotation; IGI genetic interaction; IMP mutant phenotype; ISO sequence orthology; ISS sequence or structural similarity

Genes annotated directly (34):
- Ulk4 (unc-51-like kinase 4): acts upstream of or within, IMP PMID:35522199
- Tusc3 (tumor suppressor candidate 3): involved in, ISS; ISO
- Garem2 (GRB2 associated regulator of MAPK1 subtype 2): acts upstream of or within, IMP PMID:31718706
- Washc4 (WASH complex subunit 4): acts upstream of or within, IMP PMID:33749590
- Th (tyrosine hydroxylase): involved in, IBA; IEA
- Bcl7a (B cell CLL/lymphoma 7A): acts upstream of or within, IMP PMID:36305367
- Mfsd2a (MFSD2 lysolipid transporter A, lysophospholipid): acts upstream of, ISO
- Rtl4 (retrotransposon Gag like 4): acts upstream of or within, IMP PMID:26402067
- Ndufs4 (NADH:ubiquinone oxidoreductase core subunit S4): acts upstream of or within, IMP PMID:28327638
- Fam107a (family with sequence similarity 107, member A): involved in, IMP PMID:21969592
- Nsun5 (NOL1/NOP2/Sun domain family, member 5): involved in, IMP PMID:30485550
- Slc8a2 (solute carrier family 8 (sodium/calcium exchanger), member 2): acts upstream of or within, IMP PMID:27595821
- Dcaf11 (DDB1 and CUL4 associated factor 11): acts upstream of or within, IMP PMID:38301772
- Taar5 (trace amine-associated receptor 5): involved in, IMP PMID:36038766
- App (amyloid beta precursor protein): acts upstream of or within, IDA PMID:25592972
- C5ar1 (complement component 5a receptor 1): involved in, IGI with UniProtKB:P05067 PMID:19561098
- Setd5 (SET domain containing 5): involved in, IMP PMID:30455454; IMP PMID:31515109
- Adora1 (adenosine A1 receptor): involved in, ISO; IEA
- Kmt2a (lysine (K)-specific methyltransferase 2A): acts upstream of or within, IMP PMID:25834037
- Chrm1 (cholinergic receptor, muscarinic 1, CNS): involved in, IEA
- Bglap2 (bone gamma-carboxyglutamate protein 2): involved in, IMP PMID:28851741
- Atp1a3 (ATPase, Na+/K+ transporting, alpha 3 polypeptide): acts upstream of or within, IMP PMID:23527305; IMP PMID:26501181; IMP PMID:27549929
- Gmppa (GDP-mannose pyrophosphorylase A): acts upstream of or within, IMP PMID:33755596
- Chl1 (cell adhesion molecule L1-like): acts upstream of or within, IMP PMID:14659567
- Ptchd1 (patched domain containing 1): involved in, IMP PMID:27007844; IBA; IEA; ISO
- Chrna7 (cholinergic receptor, nicotinic, alpha polypeptide 7): involved in, IEA
- Comt (catechol-O-methyltransferase): acts upstream of or within, IMP PMID:18674597; IMP PMID:23169629; IDA PMID:24509724; IMP PMID:24509724; 4 more
- Slc6a3 (solute carrier family 6 (neurotransmitter transporter, dopamine), member 3): acts upstream of or within, IMP PMID:28855580
- Bglap (bone gamma carboxyglutamate protein): involved in, IMP PMID:28851741
- Mgat3 (mannoside acetylglucosaminyltransferase 3): acts upstream of or within, IMP PMID:25592972
- Ankrd11 (ankyrin repeat domain 11): acts upstream of or within, IMP PMID:25556659
- Kcnq2 (potassium voltage-gated channel, subfamily Q, member 2): acts upstream of or within, IMP PMID:15608631; IMP PMID:32239694
- Abcg2 (ATP binding cassette subfamily G member 2 (Junior blood group)): acts upstream of or within, IMP PMID:22578166
- Gpr158 (G protein-coupled receptor 158): involved in, IMP PMID:25792749; IDA (part of positive regulation of neurotransmitter secretion) PMID:28851741

Genes annotated directly: involved in, IEA; ISO (21):
- Cbr3 (carbonyl reductase 3)
- Chd7 (chromodomain helicase DNA binding protein 7)
- Chmp2b (charged multivesicular body protein 2B)
- Chrna4 (cholinergic receptor, nicotinic, alpha polypeptide 4)
- Ctns (cystinosis, nephropathic)
- Cux2 (cut-like homeobox 2)
- Cyfip1 (cytoplasmic FMR1 interacting protein 1)
- Dop1b (DOP1 leucine zipper like protein B)
- Grcc10 (gene rich cluster, C10 gene)
- Gtf2a1l (general transcription factor IIA, 1-like)
- Lhcgr (luteinizing hormone/choriogonadotropin receptor)
- Lins1 (lines homolog 1)
- Mettl23 (methyltransferase like 23)
- Nipbl (NIPBL cohesin loading factor)
- Or52b4 (olfactory receptor family 52 subfamily B member 4)
- Rp9 (retinitis pigmentosa 9 (human))
- Shroom4 (shroom family member 4)
- Slc1a4 (solute carrier family 1 (glutamate/neutral amino acid transporter), member 4)
- Sobp (sine oculis binding protein)
- St3gal4 (ST3 beta-galactoside alpha-2,3-sialyltransferase 4)
- Tmprss11e (transmembrane protease, serine 11e)

Genes annotated directly: involved in, ISO (12):
- Chrnb2 (cholinergic receptor nicotinic beta 2 subunit)
- Dgcr2 (DiGeorge syndrome critical region gene 2)
- Gnas (GNAS complex locus)
- Gpr155 (G protein-coupled receptor 155)
- Grm5 (glutamate receptor, metabotropic 5)
- Hoxa1 (homeobox A1)
- Hrh3 (histamine receptor H3)
- Jakmip1 (janus kinase and microtubule interacting protein 1)
- Magt1 (magnesium transporter 1)
- Nf1 (neurofibromin 1)
- Or52b4i (olfactory receptor family 52 subfamily B member 4I)
- Stra6 (stimulated by retinoic acid gene 6)
